Cell type: Cardiomyocytes, Left ventricle
Species: Mus musculus
Database: singleCellBase
Papers: WWP2 regulates pathological cardiac fibrosis by modulating SMAD2 signaling
Tissue: Left ventricle

Markers, PMID 31399586 (1):
- Ttn (titin)
